Transcription
Homo sapiens, Human Protein Atlas

Genes (2397):
HSFY1, MTERF3, POLR3E, BRD4, INSM1, FAM170A, PPARA, CREB3L3, HES2, PKN2, TCP10L, STAT3, CNOT1, ARGFX, KLF5, ZNF136, TRIM28, ZNF235, GTF2H5, IL16, MED13, ZNF93, ALX4, ZNF275, ZNF536,
CCNC, SALL4, TOX3, RNF14, ZNF723, TCEA1, ZFPM2, SSX1, MAMSTR, POLR2B, NKX2-3, HOXA11, LHX1, CREBZF, ZSCAN10, HNRNPK, BARX2, SOHLH2, CHD4, HDAC4, HINT1, BCORL1, SMAD7, KLF9, ZNF677,
ZNF770, PARP1, HOXC12, SP7, ZNF263, ZNF662, ZNF282, NFIX, BHLHA9, ZMIZ1, POU3F1, NR2C2, SS18, FUNDC2, BRMS1, HHEX, ZNF707, RCOR3, ESR1, ZNF562, MAP3K7, ZNF318, AFF4, RBM14, DMBX1,
TAF7, VIPAS39, ATOH7, L3MBTL3, ZNF577, ZNF789, OTP, SIM2, ZNF586, PRDM10, ZFAT, SAMD11, RARB, TBX20, IRX3, CPHXL, EIF2AK2, SMARCA4, EEF1A1, ENY2, NEUROD4, SAMD4B, HES7, ZNF24, ZNF492,
POLR2F, SCML2, ZNF670, TRNP1, TBX6, ZNF33B, CHD2, SNF8, SOX8, NFYA, ZNF560, CRTC2, GTF2E1, ZNF703, SIN3B, IKBKG, POLR2J, ZNF800, ZNF569, TAF8, NR4A2, ZSCAN31, KLF15, ONECUT2, NIPBL,
ING2, GTF3C2, HIF1A, ERN1, POU4F1, ESX1, LPXN, ZNF620, HSFX3, HOXD13, ZNF208, ZNF333, GTF2I, PHOX2A, HOXD8, ARHGAP35, HNF4G, MAML2, AJUBA, MEIS1, LYAR, ZNF841, HLTF, IRX5, CDX4,
ZNF420, ZNF700, ZKSCAN4, ZNF397, ZNF717, GFI1B, FOXJ2, MRTFB, QRICH1, TRIM37, PLAG1, ARNT2, ZSCAN5A, TRIM22, ZNF692, MXD4, PNRC2, CHCHD3, LEO1, PHF11, TADA2B, RBBP4, ZNF583, RORC, ZNF334,
ZNF142, ZNF799, TAF6L, FLYWCH1, TCEAL7, SPZ1, TCEAL3, HNRNPDL, GSX1, WWTR1, SLC2A4RG, WDR43, KDM5B, TOX4, ZNF460, BUD31, FAM120B, ZNF48, ZNF888, NOC2L, DHX9, SOHLH1, ASCC1, SMAD1, HMG20B,
ZNF516, ZFP3, FOXL2, TBX19, FLI1, SEC14L2, CREB5, RBMX, ZNF621, CDK9, ZNF430, GBX2, HELZ2, CIC, ZNF716, DMTF1, MED25, ZMIZ2, ASCL4, SCAF4, SOX14, BRF1, PITX1, MED24, TEAD3,
MAD2L2, DMAP1, NCOA6, TBX15, COMMD5, MYBL1, SP110, HNF1B, ISL1, NFIB, L3MBTL4, E2F1, TBX22, HOXD9, NFYB, CDK7, OLIG3, MACC1, ZNF233, EBF3, DPF1, ZNF384, LHX6, CTBP1, POLR3K,
SCRT2, ZNF829, GTF2A1, ZNF469, ZNF607, SIN3A, ZNF546, ZNF433, E2F4, TFAM, TLE5, ONECUT1, ZBTB41, ZNF606, SUV39H2, ZNF578, GCM1, ZNF79, HSFY2, SALL3, RORA, ABRA, SSX4, ETV6, ZNF571,
HEATR1, NR2F6, EBF2, POLR1G, THRAP3, ZNF404, ZNF250, ZNF416, ZNF383, INO80C, ZNF286A, LRPPRC, ZNF273, TCEA2, ZNF750, FHIT, BATF3, CHD7, ZNF8, E2F5, TDG, ACSS2, ZNF513, ZNF563, GZF1,
BDP1, FOXA3, ZNF12, SP3, SAP30, RBL2, ELF1, ZNF688, SMAD9, DMRTC1, ZBTB22, ZNF567, ZMYND15, EGR1, CCND1, DNTTIP1, ZNF483, GTF3C3, MIER1, NR1H3, CLOCK, PELP1, CCNL1, CREB3, ZNF713,
PGR, ZNF793, NRF1, ZBTB43, ZIC3, KLF2, CCNH, ZNF488, VGLL3, ZFHX3, ZCCHC12, ZZEF1, TFE3, MYNN, ZNF394, THOC1, MTERF1, ATXN1L, FOXE1, RXRG, UTP15, MYC, EZH1, ARRB1, ZBTB24,
CSRP3, ALX3, HOXB5, RTRAF, MYB, SMAD6, RGS12, ZNF605, HACE1, SOX10, MTF1, ZNF845, NR2E3, SNAPC5, MEF2D, ZNF878, SMYD2, MAFG, GATAD2B, TCF4, ZNF655, KDM5A, ZNF780B, FOXB2, ZNF468,
ZNF195, ZNF425, ERBB2, POLR2E, MED23, ZNF213, RSC1A1, POU4F3, ITGB3BP, DNAJC2, NFRKB, GPBP1L1, FOXD4L6, RBM23, CRCP, CDC5L, AUTS2, DYRK1A, ZNF771, MED13L, ZNF738, KDM7A, LBX2, MNAT1, TCF21,
ZNF22, TBPL2, CEBPD, GTF3C1, ZFP69B, KLF17, HES4, NEUROD2, TRIP6, ZNF548, E2F3, HOXB7, RAX, TBX4, PLAGL2, PWP1, TRIM27, TAF3, HIVEP1, ZMYM5, EID2B, MLX, SP1, LHX4, SGF29,
CNOT6, TBX18, BRWD1, ING3, URI1, BRD9, ZNF143, SIM1, STAT6, GTF3C5, TBPL1, ZNF593, PBX3, ZNF501, HMX1, ZNF253, NEXMIF, ZBTB4, TNIP2, ZBTB32, POLR1F, ZNF782, ZNF808, SMAD2, BTG2,
MCTS1, POU5F2, CC2D1B, YBX3, PAGE4, HIC1, DRGX, XBP1, ZNF785, HNRNPU, EZH2, ASCC2, FOXI3, PDPK1, LMX1A, ZFP64, ZNF575, ZNF772, ZMYND11, ZIC1, ZNF761, WASL, AKAP8L, RIPPLY1, TOX,
LHX2, AMBRA1, HMGN5, SOX3, LMO3, DACH1, TCF20, ATF1, HEYL, ADNP, NKX2-1, ZNF835, SATB2, ZHX3, MBTD1, SLC30A9, PDX1, NFIA, NR0B1, ZNF300, ZNF486, MNX1, YY1, ZNF254, ZNF280B,
USF1, MED7, STOX1, ZNF408, RUNX2, ZNF157, NANOGP8, TBL1Y, TP53, WDR5, E2F6, RPS3, CEBPZ, CITED4, ZNF155, WWC2, GRHL1, ASXL1, RFX2, ZSCAN16, BEND5, LARP7, ZNF521, BRF2, ATF6B,
MEAF6, ZNF519, TCEAL1, SNAI2, ASF1B, DEDD2, RALY, ZBTB25, PADI4, HES3, ZNF480, STAT4, ZNF75A, ANP32A, MYCN, PHF12, ELL, ZNF227, ZNF83, ZSCAN1, CEBPG, AKNA, ZBTB42, CCDC59, TCERG1,
CTCFL, USF2, IGHMBP2, GTF3C4, VGLL1, E4F1, NR4A3, JUN, ZNF35, SP4, FOXP1, RIPPLY3, POLR3G, GPATCH3, PRDM12, STAT1, ZNF773, JUND, NR2E1, ZNF154, MRTFA, ELF4, NPAS2, SMARCD2, AHR,
ZNF718, ZNF75D, CREBBP, PTOV1, ZSCAN4, SMAD3, SP100, LBX1, TEFM, ZNF358, SARS1, ZFP62, TCEAL6, RRN3, NCOA5, SCML4, ZNF526, MEOX2, ESR2, ZNF423, NAB2, ZNF431, ZNF180, KHSRP, TFCP2L1,
ZNF582, HDAC5, KANK1, TGIF2LX, ZNF816, RBBP5, NKRF, CDX1, GATA6, IRF9, ZNF566, ATXN3L, THAP11, TFB1M, PWWP2B, GLI1, L3MBTL1, SF1, ZBTB45, MSL3, ST18, RPRD1B, VOPP1, BHLHE40, DDX54,
HIPK2, SUV39H1, ZNF579, CTNND1, MYBBP1A, IFI16, EPC1, TAL1, KAT7, CIART, KLF8, NDN, CC2D1A, HDGF, INSM2, DPPA4, PHB2, MED1, HOMEZ, POLR2M, ZNF679, RAD21, ZNF182, ZNF43, PCGF3,
CAVIN1, GABPA, THAP7, ZNF197, IER5, MAGEA2B, TAF10, CEBPA, CHD1, TAF2, PHF5A, CDCA7, AC145212.1, DDX21, GLIS2, HOXD3, DUX4, VPS36, HOXC10, ZNF821, BIRC5, PITX3, PCGF6, MLLT10, ZNF517,
ZNF277, ZNF320, HEXIM1, TCEAL4, PRIM1, ZFP41, MEF2B, GTF2A1L, FOSL2, MAPK11, BTK, SPI1, DCAF1, RUVBL2, ZNF280A, HOXD10, PUF60, ARGLU1, PRDM14, ZNF91, ZBTB44, BAZ1B, ZNF675, TAF1D, NFE2,
MED26, KDM3B, ZNF765, ZNF71, ZBTB48, DMRTB1, SIRT7, YY1AP1, TCF12, ZBTB11, ZNF30, FOXR1, ESRRA, SND1, DPPA2, DAXX, POLRMT, CIPC, TCEA3, SUZ12, JPH2, TAF1L, ZNF544, ATF7, ACAD8,
BRPF1, CENPU, PQBP1, LOXL2, ZNF324, ZNF10, ZSCAN5C, ZNF229, GATAD2A, RUNX1T1, ZNF787, EEF1D, PER3, ERCC2, ZNF317, SETD5, MAK, XRCC5, HIVEP2, MBD3L3, PPARD, NAA15, ELOC, FOXM1, TAF11,
ZNF844, DDIT3, FLII, ZXDB, RERE, ZNF599, ZNF432, SRCAP, PIAS4, HMX3, ZNF648, ZNF219, SHOX, ATF3, TMEM18, MED12L, ZNF362, FUBP1, ZNF512B, ZFP30, BCAS3, HOXD4, HAND1, ZNF493, CBFA2T3,
PAX4, GTF2IRD2, POU2F2, MRGBP, ID3, TRIM24, FIZ1, ZNF165, ZNF626, ATAD2, ZNF565, MLLT1, PAWR, EOMES, FOXO1, ZNF74, HSF5, SOX18, ETV3L, MBD3L4, CRTC3, SMARCA1, ZBED2, CSRNP3, MAGEA1,
ZNF624, SNW1, ZBTB46, SBNO2, ING5, GTF2E2, NOTCH1, BCL6, LIN54, TLE4, MED10, ARID5B, NRIP1, MESP2, ARID1A, BRD7, MGA, PAX6, SCRT1, SCYL1, GTF2B, SOX4, ILF2, TAF9B, CDK2AP1,
PPRC1, NR2F2, TXNIP, ZNF616, ZNF639, PHF2, CSRNP1, POLR1H, FIGLA, SAP30L, ZNF680, ZNF732, ETS2, NCOA1, RFX1, POU2F1, GLIS1, NFE2L2, MYPOP, ZBTB1, FOXF1, RB1, ZNF726, DACH2, KAT5,
LMX1B, TFAP4, ZNF687, MAP2K6, ZNF777, TAF9, MECP2, FOXB1, BCOR, ATF5, PRDM9, MED17, ZBTB12, WDR82, ZXDC, ZNF823, NFKBIZ, ZNF813, SCAF8, ELF3, ZNF287, ZNF343, ZBTB7A, RYBP, ZSCAN9,
RNF10, NSD3, RELB, ZNF419, ZNF76, ZHX1, TEAD4, ZNF627, PURB, FOXD4L5, ZNF705B, SKIC8, TBL1XR1, MED16, TASOR, CCNT2, POU5F1, IWS1, ZNF234, BPTF, SFPQ, NACC1, MED15, MN1, GATA3,
PLAGL1, MIXL1, SFMBT1, BSX, ZNF169, ZNF672, ZNF200, E2F8, SCAI, NANOG, MED4, ZNF267, HOXA7, ZNF644, ZSCAN26, ZBTB14, PAXBP1, TCEAL5, XAB2, ASCL1, ZNF296, VGLL4, ZBED6, SAP30BP, CDC73,
ZNF780A, RBM39, POLR3F, FOXD4L1, ZBTB37, HEY2, SUPT3H, HDAC6, SKOR2, HESX1, MDFIC, DLX2, ZFX, ZBED4, PERM1, ZNF230, ZNF551, MEF2A, ZNF280C, NKX2-2, EYA2, TFAP2B, ZNF470, ZNF778, USP22,
RUNX1, DMRT1, MYOD1, FOXJ3, NME2, DMRTC1B, PRDM6, ZSCAN29, HR, NLK, SALL2, ZBTB8B, HOXD12, ZBTB49, KLF7, ZSCAN20, SMYD1, MXI1, KLF4, STRA8, GPS2, CBFA2T2, ZNF766, BARHL2, ZBTB6,
ZNF418, RTF1, THAP1, KLHL31, ZNF20, FOXA1, GRHL3, SNAI3, RARA, KDM4A, ZXDA, ZKSCAN8, ZNF518A, BRD8, ZFHX2, THRA, ACTRT1, PNN, KLF3, JMJD6, YEATS4, ZEB1, FOXN1, SIRT1, CBX6,
ZSCAN21, TBL1X, SUPT6H, TCF19, HOXA4, MTA1, SOX6, ZNF256, SAFB, DENND4A, ZNF135, BTF3, INO80B, ASXL2, TGIF1, TP53INP2, NFAT5, UTF1, ITGB1BP1, ZNF729, PRDM2, TP73, ZNF335, ZNF711, ZBTB9,
AEBP1, LPIN1, ZNF595, NKX6-3, TXLNG, MEN1, SSX3, ZNF534, CREB3L2, ZNF41, MED18, EAF1, ZNF382, RRP8, ATOH8, CRX, CNOT8, ZIK1, CREBRF, ZNF292, HIRA, TBX10, ZMYM2, MED31, HSFX1,
CCDC85B, WWC1, ZNF862, RB1CC1, UBTF, SAP130, ZNF141, ZNF98, TBX3, MECOM, ZNF283, PHF1, HOPX, FOXP2, COMMD9, ZNF341, POLR2G, EDRF1, BACH2, DAPK3, ZNF276, NOTO, ZNF592, SPIB, ZBTB47,
MEIOSIN, CBX3, ELF5, MAPK1, SETD2, CTCF, RFC1, NKAP, GMEB1, NKX3-2, MED21, ZNF239, ZNF630, ZNF69, TCF15, ZFPM1, NFILZ, DEDD, ZNF366, ZNF484, CCNK, ZNF319, NR1H2, SETSIP, TAF6,
GLI2, SNAPC1, ZNF581, POLR1A, TCF25, HAND2, NKX6-1, PRKAA2, CXXC5, TGIF2LY, TAF5, PPARGC1A, SUPT4H1, HDAC8, TLE3, ZNF749, ELL2, BHLHE23, TLE2, POLR2L, ERCC3, KDM8, EDF1, ZBTB2, NELFCD,
ZNF44, KMT2D, ZNF846, ID2, PCGF5, HOXC5, PAX9, TFAP2D, TCF3, PPARGC1B, GRHL2, FOXA2, DLX5, ZNF573, CDK8, RNF2, ZBED1, LHX8, DRAP1, ZNF3, SP6, NFATC4, PIAS2, TFB2M, FOXC2,
TFDP1, SOX12, ZNF775, TAF1, VAX2, VSX2, ZNF70, ZNF879, ZNF684, SP2, GTF2H1, ZNF443, CHD3, GTF2A2, HOXB13, IL33, ZNF653, TMF1, POLR3B, ELOA2, RFX5, BNC2, CIITA, POU2F3, CTNND2,
TERF2IP, PKNOX1, KAT6A, YBX1, MNT, DLX1, TCFL5, TARDBP, ID1, ILF3, HSF2, MAF1, AGO1, ONECUT3, FOXP3, HOXC6, ETV1, CDYL, PHF8, ACTL6A, ZNF454, JDP2, ATF4, RXRA, VDR,
ZNF699, FERD3L, ZBTB17, MIDEAS, SEBOX, GCM2, TFAP2A, FOXC1, PHOX2B, MZF1, UNCX, VGLL2, ZNF322, WAC, ZNF512, GTF3C6, PTPN14, SRY, TFDP3, MAP3K9, TAF4B, ZNF354B, ARX, INO80D, CHD6,
SPINDOC, ZIC2, TIMELESS, USP16, ZC3H12A, OLIG1, TBP, MYF5, CCAR1, COMMD1, IFI27, CDKN2A, MYBL2, NFX1, CNOT7, ZFP1, NCOA4, JUNB, NCOA7, ZNF724, BCL3, PATZ1, ATF7IP, FOXH1, CREBL2,
MYOG, ETV4, KDM2B, ZNF557, SAP18, PRAME, RFX3, OLIG2, ZFP57, SLIRP, FOXO6, UBP1, ZNF676, SS18L1, ERF, ZNF674, POLR1D, ZNF597, NACA, NKAPL, SCX, SOX17, ELOA, ZNF302, SETD1B,
UTP4, C1D, HIVEP3, ZNF160, PIAS3, POU6F2, NOTCH2, ZFP2, ZNF570, NFKB1, RFX7, CCND3, ZNF805, LPIN2, MTERF2, GTF2H3, LMCD1, ZNF865, DDX11, ZNF506, HOXB1, ZNF836, ZNF121, POLR1E, EBF4,
USP21, CIDEA, ELK3, ZNF649, KDM1A, HIC2, KLF10, HES1, HIF1AN, YY2, TFCP2, ATMIN, REST, GATA5, ZNF774, RIOX1, NSD1, ZNF613, RELA, ZNF37A, ZNF114, AEBP2, TSC22D1, TCEAL9, ERCC6,
MAPK12, ZNF281, PHF6, HMGB2, KMT2B, ZNF214, ZNF441, KLF12, CRY1, DMRTC2, PRKN, HMGA2, DNAJC17, DPY30, MPHOSPH8, TEF, ZNF776, ZNF529, BRD3, ZNF23, GTF2IRD1, MAMLD1, NCOR2, HOXB8, RAX2,
NAT14, PTF1A, KMT5A, DYNLL1, RBPJ, ZNF345, ZNF140, ZNF84, CTBP2, MMS19, ATF6, ATN1, ZNF697, ZCCHC9, OVOL1, TAF5L, WTIP, ZNF90, TOX2, BMAL1, NR1I3, MEIS2, MCIDAS, UBE2L3, GMEB2,
HLF, ZNF367, MXD3, ACTR6, ZNF740, RFXANK, MED8, NUPR2, TAF12, PAF1, SPTY2D1, AFF3, ZNF426, ZNF410, NOTCH4, PROX1, ZBTB40, NAB1, KAT2A, SCMH1, TCF7L1, CITED1, PURA, ZNF568, KMT2E,
MYT1, NFE2L1, SSX4B, HMG20A, PRIMPOL, ERBB4, BAZ2A, HNF4A, MTRES1, NEUROD6, SNAPC4, ZNF510, TP53INP1, BEND3, TLE1, TRIM33, ZNF559, HOXA6, KDM3A, PRDM16, RARG, ZNF556, GTF3A, ZNF735, THRSP,
PHF19, ZNF667, ACTL6B, ZNF619, BMI1, ZNF232, ZNF350, TBX2, PBX2, ATXN3, COMMD6, ZNF184, TTF1, LEF1, ZNF628, L3MBTL2, ICE2, ZNF274, POLR2C, ZNF461, TSC22D4, KDM2A, RORB, HABP4, ZNF174,
ZFP92, ZFP37, EID1, ZNF763, ZNF668, SOX30, BHLHE22, ZNF57, CALCOCO1, IRF2, ZNF438, TBX21, EPC2, PSIP1, EYA3, ZNF19, FOXN3, ZNF527, ZNF117, ZNF100, POU2AF2, DR1, CAVIN4, ZNF791, PAX5,
SRF, ZNF572, ZFP69, ATF2, PPHLN1, CXXC1, CSNK2A1, NHLH1, ZNF490, RBPMS, ZBTB10, NR2C1, BCL11A, MED29, HOXC11, IRF6, GTF2F1, BRCA1, IRF2BP2, BCLAF1, ZNF496, ACTR8, BEND6, KCTD1, ZNF280D,
EYA1, ZNF264, ZNF541, ZNF101, PHF20, HES6, ZNF225, BCL11B, SNAPC2, CSNK2A2, ZNF530, CREB1, BRMS1L, HTATSF1, UCHL5, ACTR5, ARID3A, ZBTB38, ZBTB3, SOX21, TBR1, SETD7, ELOB, SOX7, NFIL3,
HNRNPD, ZNF683, LRRFIP1, ZNF148, FOXR2, GFI1, KLF16, HSF1, XRCC6, PSPC1, ARID5A, ZNF730, NEUROG3, MSX1, BRD2, ATOH1, IKZF3, HDAC9, LRIF1, CRY2, EMSY, ZNF17, ARID4B, RFX6, ASCL3,
PCGF1, FOXD1, DHX36, ZNF665, NFE2L3, ZNF671, ZNF202, ZNF641, IRF5, E2F2, MAX, MED28, SIX4, ZNF285, DLX3, SUB1, ZKSCAN1, GTF2H2C, ZNF611, ZNF721, FOXE3, ZC3H4, ZNF600, ZNF25, ZBTB18,
ZNF727, TRAF7, ATXN7L3, ZNF33A, HDAC7, ZNF689, MYCBP, DMRT2, MAPK13, POLR3D, CNOT6L, UHRF1, ZNF45, SMCR8, POU5F1B, MED20, TFEB, MTPAP, MED22, NEUROG1, KAT6B, ATF7IP2, POU1F1, HSFX2, ZNF224,
CTNNB1, ZNF837, ZNF284, ZNF585A, KMT2C, HEY1, PMF1, SOX15, YAF2, ZBTB35, AIRE, JMJD1C, CSRNP2, PCBD1, FOXI2, ZSCAN22, ZNF638, ZNF436, CNBP, ZNF708, ZNF124, CARF, ZNF181, ZNF440, PIR,
NR1D1, BAZ1A, EWSR1, SPATA24, ZNF678, SFR1, GTF2H2, DDX1, BARHL1, KAT8, MAML1, TSHZ2, PRDM8, SERTAD1, ABT1, COMMD4, NRBF2, TGIF2, ETV3, HELLS, GTF2F2, LITAF, PML, PCGF2, RBAK,
NOTCH3, BNC1, JAZF1, ZNF658, ASF1A, ZEB2, ZNF792, EBF1, RING1, NFYC, SSX2, SIX5, STAT5B, ZNF26, PRR13, ZNF14, SETD1A, RFX8, ZNF260, MAFK, TXK, MED9, ZIM3, UIMC1, LHX3,
ZNF549, MAFF, BMAL2, TWIST1, PER2, HSFX4, COMMD7, ZNF331, ZKSCAN3, NCOR1, TFDP2, EAF2, GATA1, ENSG00000289491, ZNF564, POU2AF3, NELFE, ZNF608, SUPT5H, ZNF629, TET1, TP53BP1, ZNF304, FUBP3, FGFR1,
ZNF391, EHF, ETS1, FOXN2, BACH1, ZNF580, ZNF385A, MORF4L1, ZNF222, GON4L, ZNF112, FEV, PKN1, NEUROD1, MIER2, DEPDC1, HMBOX1, CAMTA2, VPS72, POLR1C, ZNF7, VEZF1, HOXD1, PAX2, ZNF705G,
IKZF2, ZNF555, DUXA, ZNF511, ZNF354A, ZNF491, VRTN, BIRC2, ZZZ3, NR2F1, PITHD1, ARID4A, KDM4C, NSD2, THAP5, HOXA9, FEZF1, ZNF132, RASL11A, COPRS, ATP1B4, BATF, MED14, ZNF80, FRYL,
KANK2, ZNF337, ZNF660, HDAC2, PREB, DDX5, KDM5D, POLR2H, MAGEL2, KAT2B, SOX1, ZNF540, ESRRG, LCORL, ZNF221, TCEAL8, ZNF446, POLR2D, CHCHD2, HDAC1, ZNF451, ZNF528, ZNF614, ZNF85, ZNF503,
AGO2, HOXC4, ZNF266, ZSCAN18, SUDS3, SERTAD3, KMT2A, ZSCAN25, INO80E, MBD1, TFAP2C, KMT5C, ZNF18, RHOXF1, MAFB, RPAP1, ZNF329, ZNF205, PRDM5, ZSCAN32, NOL11, FOXL3, FOXO3, TRERF1, NCOA3,
TSPYL2, PRMT7, RBM15B, KMT5B, ZNF850, ZNF354C, TEX13A, FOXN4, ZNF138, PAX3, HOXA10, LYL1, ZNF500, NPAT, MSX2, ZFP82, ZNF543, ZNF547, MOV10, IRF8, POLR2I, PTPRN, BUD23, CASZ1, IKZF1,
ZNF596, NONO, PARP14, SRRT, CAMTA1, XRN2, ZKSCAN5, ZNF92, MBD3L1, ZNF107, PRDM13, PROX2, TCF24, COMMD2, KLF11, MAZ, ZFP42, ZNF316, TWIST2, SSBP3, SARNP, ZFY, ATXN1, RCOR2, CBX8,
IRF4, MED11, CCAR2, MYSM1, ZNF736, MESP1, FOXO4, ZNF514, KHDRBS2, POLR2J2, CEBPB, FHL3, ZSCAN30, ARID1B, PHF21A, ZNF467, SETDB1, ERFL, FOXO3B, DMRT3, MED27, HEXIM2, ZNF396, ZNF623, SOX13,
HMGA1, ZNF618, ZNF646, ZNF584, SOX11, LIMD1, ZNF681, HOXA2, ZSCAN5B, MLLT3, MAGEA2, HIPK1, POLR3H, PRKAA1, DMRTA1, NELFB, SRFBP1, TAF1A, ZSCAN12, PRMT5, HOXB2, ZNF445, CREM, RIOX2, NHLH2,
PRDM1, ZKSCAN2, MCRS1, ZGPAT, TAF1B, FOXD2, CREB3L4, PRKCB, ZFP90, NR3C1, FOXK1, SCML1, COMMD3, ZNF891, TENM2, KDM5C, DPRX, GTF2IRD2B, ZNF552, ZNF407, ZNF175, MXD1, ZNF326, IKZF4, BANP,
CGGBP1, KLF1, SSX5, XPC, HIP1, ZNF311, DBP, TRRAP, CTR9, MSGN1, TBXT, RCOR1, ZNF429, RBL1, ELK4, NR5A1, CHEK2, TEAD2, NELFA, BCL9L, ZNF585B, COMMD10, TCF7L2, ZFP28, ZNF223,
MED6, MAML3, GABPB1, RLF, ZNF177, EYA4, TTF2, RBPJL, KCTD19, ZNF415, ZC3H8, ZNF682, HOXC13, TEAD1, SMARCB1, ZNF860, WDR75, KHDRBS3, JARID2, KHDRBS1, SUPT16H, NEUROG2, NFATC3, MLXIP, FOXK2,
PER1, TXN, ZNF746, ZSCAN2, GTF2H4, MIER3, SMARCC1, LTF, ZNF77, MITF, ARID3B, ZNF532, TRAPPC2B, ARID2, ZNF875, ZNF471, E2F7, NOBOX, NR4A1, RCBTB1, HINFP, NFIC, POU3F2, ZNF502, MYT1L,
ZNF324B, SNAPC3, ZNF737, ZBTB39, FOXS1, COMMD8, NCOA2, EGR4, ERG, SMARCD3, ZNF16, CUX1, ARID3C, PA2G4, SMARCA2, RFX4, NRL, WT1, CHTOP, HIPK3, TSHZ3, ZNF66, FOXP4, HSF4, TCF7,
BZW1, ZNF248, ZNF34, ZBTB5, ZNF709, BAHD1, ZNF485, FOXD3, BATF2, KDM4B, NPAS1, PRDM15, MBD3, SREBF1, TADA3, ZNF705D, SRA1, APEX1, PAGR1, DDX3X, ZNF28, TPRX2, TAF7L, BHLHE41, POU3F3,
IRAK1BP1, ZNF524, ZNF625, TRAPPC2, PBX1, ZNF664, ZNF610, ICE1, PRDM11, PHF10, ZNF99, ZBTB26, FSTL3, ZBTB7B, VAX1, ZNF705A, TLE6, KCNIP3, NR6A1, MNDA, SMAD4, PARP15, ZNF444, HOXA3, CNOT10,
EGR2, NRIP2, CITED2, ZIM2, FOXD4L4, ELK1, KLF6, ZNF189, FHL2, ZMYND8, EPAS1, ADIRF, ZNF587, FOXQ1, NFATC2, NR5A2, NKX2-6, ZNF669, PBRM1, PAX7, DPF3, ALKBH4, ADNP2, ENO1, ASH1L,
RPAP2, SERTAD2, TFPT, NACC2, ZNF417, ZNF561, FSBP, PBX4, RNF4, CARM1, HLX, WWC3, FOXD4, ZNF704, HOXA13, CHD5, ZNF268, ZNF827, ZNF236, POLR3A, ZBTB21, GSDMD, VSX1, NFATC1, TRPS1,
TTLL5, DNTTIP2, ZNF722, ETV7, ZNF251, GSX2, STAT2, EID2, TAF4, IRF7, HMGB3, SAP25, BHLHA15, POLR1B, PAXIP1, MED30, SMARCC2, RUVBL1, ZNF768, ZNF883, HSPA8, SOX2, RXRB, KDM1B, ZNF507,
OVOL3, PPP1R13L, ZNF652, SOX5, SPEN, CDX2, SP5, POLR3C, FOXG1, THRB, YAP1, HMX2, FOXL1, SSRP1, HOXC9, REL, ZBTB20, JADE1, FEZF2, CNOT9, SIX3, SATB1, KDM4D, PPP1R8, GPBP1,
BARX1, ESF1, ZNF211, ZNF696, RBBP7, CHMP1A, CCNL2, RLIM, HOXB4, ZGLP1, IFT57, TP63, ESRRB, UXT, ALX1, MORF4L2, NKX3-1, ZNF215, RSF1, SREBF2, ZNF414, TLX2, GLI3, ZNF395, ZNF594,
DDX17, NR0B2, MAF, LCOR, ZNF574, TAF1C, LBH, OSR1, RRP1B, ZNF81, PRMT6, BBX, ZNF449, MED19, ARHGAP22, NR3C2, AR, IKZF5, NR1D2, NFKB2, ZHX2, CBX2, IRF3, MYRF, ZNF2,
PRDM4, RREB1, CBX7, DPF2, SALL1, TAL2, AKIRIN2, ERN2, HNRNPUL1, STAT5A, ZNF710, MBD2, ZNF784, CHD9, SUPT7L, HOXD11, SFSWAP, TBX5, ZNF226, ELL3, MEF2C, ZNF257, ZNF133, MAPK14, ZNF558,
FOXI1, CHURC1, ZSCAN23, ZNF786, EGR3, SSX7, DNMT1, ISX, TRIP4, PIAS1, TSHZ1, NR1I2, GATA4, SIX1, ZFHX4, ZNF576, SAFB2, HBP1, ZKSCAN7, SPIC, MYOCD, DCANP1, TFAP2E, HDAC11, NPAS3,
MED12, YLPM1, SP9, ZFP14, HIF3A, HES5, AKAP8, ZBTB8A, SP8, SSX2B, CNOT2, VPS25, CAND2, EP300, EID3, GABPB2, CREB3L1, HOXC8, PPARG, GBX1, GATA2, CIDEC, OVOL2, SIRT2, ZNF518B,
TENM1, KLF13, BAZ2B, PNRC1, C1QBP, POU2AF1, TAF13, ID4, POU4F2, SLTM, CNOT3, TGS1, RUNX3, TBX1, ZNF783, FASLG, AHDC1, ZNF525, CDCA7L, CIRSR, TADA1, CHD8, PAX8, ZNF462, ECD,
LMO4, ALKBH1, GLIS3, SPDEF, HOXB9, ASXL3, SKOR1, MAFA, FOXJ1, TRIB3, CBX4, ZNF347, CPNE1, TFEC, CNOT11, HELT, ELF2, HOXB6, ASH2L, IRF2BP1, HDAC3, ZNF479, SMAD5, ZNF609, ZNF439,
ZNF701, ZNF442, ZNF134, EFCAB6, KDM4E, NR1H4, ZNF615, HOXA5, NPAS4, CEBPE, BRDT, DEAF1, MEOX1, HOXB3, PIH1D1, EED, KLF14, PWWP2A, ZNF654, LHX5, IRF1, ZNF212, ATRX, ZNF497, ZNF764,
ZBTB33, BTBD18, POLR2K, ZBTB16, ZNF790, SOX9, ZNF217, MSC, CRTC1, ZNF398, FOXF2, CUX2, PAX1, MLXIPL, APBB1, ZNF32, ARNT, ZNF554, ATXN7, CCNT1, NUPR1, TCEAL2
